ZNF462 (zinc finger protein 462)
Homo sapiens, ChEA3 tissue library, adipose

Content: genes co-expressed with the factor in samples of this tissue

Co-expressed genes (300):
ZNF891, TNRC6B, LCOR, CHST12, LRP2BP, NAALADL2, CDKL5, AFG2A, ZNF562, LCLAT1, DIP2C-AS1, CCDC180, PRRC2C, SPECC1, YLPM1, EFCAB11, ATXN7, ANKRD20A19P, ARHGAP28, SRGAP1, TULP4, ARIH1, RGS9, SSTR2, ZNF490,
ANKRD20A3P, RAD54L2, ACSF3, GANC, ZC3H6, RP5-1063M23.3, FILIP1, SPDYE5, PLEKHA3, MMS22L, SMG1P7, CNTLN, RP11-124L9.2, PCDH9, TET2, ASB3, ZBTB8B, ZNF765, RP11-10O17.1, STXBP4, CACNB4, ZNF273, AAK1, ATP6V0A2, ZNF483,
POU2F1, RPS6KA5, ZNF141, KIN, XYLB, DNM1P51, GSTO2, MYO9A, SRGAP3, HMBOX1, NBPF9, GTF2IP12, FBXO24, FBXL20, AC156455.2, LRRC37A3, PXYLP1, DPY19L2P2, KAT7, RUNX1T1, HSD17B2, BMS1P1, TNRC6C, CFAP251, EML6,
MAGI2, SAG, TTC7B, TEX9, PATJ, UHRF2P1, INSL6, LRRC74B, DLEU1, RP11-308D16.2, ZNF557, PIGR, KCNC4, KAT6A, USP8, ZNF26, FOXK1, KMT2A, CYP3A5, NCOR1, ZNF568, ZNF19, CLIP1, KCNV1, TTLL5,
CTCFL, AP4S1, ZNF426, CEP43, RP11-174O3.3, ZNF791, ZBTB25, SBF2, CEP152, PDZD8, MTO1, GEMIN6, ZNF286B, RRN3P3, GRIN2B, LRIG2, ZNF506, SLC1A6, KCNMB1, RP11-551L14.4, KAT6B, BAZ2B, NIN, TRMT9B, ADCY2,
KLRD1, KIR3DX1, DNAL1, ZNF674, RREB1, LIPG, ZBTB20, TRIM56, AGO2, PRDM2, CROCCP3, ZBTB8A, LINC00680, HTN1, MRPS17P1, RP11-849H4.2, KCNN3, PXMP4, BPTF, RP11-44M6.3, SPDYE2, RSKR, FRRS1L, SNX27, SPDYE1,
ZNF611, PIK3C3, AC002429.5, SFI1, SRGAP2, YIPF4, OPRD1, CACNA1D, LINC01347, METTL21A, C12orf60, ZNF407, CCDC200, MGA, EP300, HLA-DQA1, GPR157, PCDHGA6, IFT38, ZNF675, CTD-2311M21.2, IGFL4, TPTE2P2, TAF1, ERVFRD-1,
KIAA2012, PPP2R2B, NUTM2B, GPATCH2L, CCDC144BP, SCG3, ZNF814, EPC1, CACNB2, SHISA9, ZNF571, HOOK3, TTBK2, ATF7, TBR1, MBD5, RP11-1277A3.2, NHLRC2, ZNF808, MPV17L, TET1, TCTN2, SNX22, GDAP2, CCDC148,
BRI3BP, DNASE1, MAPKAPK5, CATIP, RPRD2, ZNF595, NBPF1, ARHGEF38, KIF6, USP49, XKR4, ZNF652, PER2, VDAC1P8, ZNF154, NOTCH2NLA, ZNF493, ACSL6, TRIM38, HNRNPA1P54, ACOT11, SLC25A45, GTF2IP13, GADL1, FOXP1,
RP11-15B24.5, IQANK1, RP11-586D19.1, DHX57, SHC4, GDPGP1, TAOK1, SRARP, SCAND2P, TTC6, NOPCHAP1, VPS13B, WHAMMP3, TNFRSF13C, ZNF200, POLR1HASP, LINC00431, GALR1, SPEN, ZNF101P2, WDR31, IBA57, ABI2, LHX4, CCDC30,
ZNF546, RDH16, ZNF583, FOXP2, ZDHHC15, CTD-2554C21.2, HIF3A, APBA1, INTS6, BTBD7P1, CEP97, SMAD2, KCNJ15, PRTG, BOD1L1, GOLGA2P11, ZNF70, AGAP1, XRCC2, HINFP, MGAT4C, CDK12, GCNT3, FAM135B, AC007040.11,
MTTP, FER1L5, ZNF876P, CNNM2, ZNF785, ZSWIM1, HAPSTR1, LRRC37A4P, ANKRD36BP2, CCDC171, ASAP1, ARHGEF12, KSR2, C2orf92, SPDYE16, CCDC122, HLA-L, PRDM1, ZNF470, SMIM31, TMEM41A, MEIOC, TPH2, ACVR2A, PGM5P2
